kinetochore assembly
Nakaseomyces glabratus CBS 138, Gene Ontology annotations

The aggregation, arrangement and bonding together of a set of components to form the kinetochore, a multisubunit complex that is located at the centromeric region of DNA and provides an attachment point for the spindle microtubules.

Identifier: GO:0051382
Parent terms: is a kinetochore organization; is a protein-containing complex assembly; is a membraneless organelle assembly
Child terms with annotated genes: CENP-A containing chromatin assembly (7)
Aspect: biological process
Evidence codes: IEA electronic annotation

Genes annotated directly (1):
- CAGL0I03432g: acts upstream of or within, IEA

Further genes annotated to more specific terms (7):
CAGL0B02673g, CAGL0I07161g, CAGL0J08030g, CAGL0L01199g, CBF1, HTZ1, INO80
